Structure: leaf blade stage spermatid
Species: Drosophila melanogaster
Database: Alliance of Genome Resources curated wild-type expression
Description: An early elongation-stage spermatid of length 15-35 micrometers, with a Nebenkern resembling a spear point of leaf blade and with cytoplasmic inclusions. A protein body is visible in the nucleus, the centriole adjunct forms and the axoneme elongates.
Identifier: FBbt:00057176
Parent terms: is a early elongation stage spermatid

Genes expressed here (1):
- Mzt1 (Mitotic spindle organizing protein 1): (spermatogenesis, in situ reporter) PMID:29983314
